Phenotype: replacement bone
Species: Danio rerio
Database: ZFIN single-gene phenotypes, by affected structure or process
Description: Bone that forms as a replacement of another structural tissue.
Identifier: ZFA:0001628
Synonyms: replacement bones
Parent terms: is a bone element; is a replacement element
Child terms with annotated genes: perichordal bone (2); chondral bone (224)
Aspect: zebrafish anatomy

Genes whose perturbation gives this phenotype (1):
- mef2ca (myocyte enhancer factor 2ca): (osteoblast mislocalised) mef2ca<b1086/b1086>; b1212Tg ZDB-PUB-161030-16

Further genes annotated to more specific terms (223):
abcc6a, acvr2aa, acvr2ba, acvrl1, adamts9, adgrg6, adrb3b, aldh1a2, apa, asb15b, atp2b1a, atp6v1h, axin1, b3galt6, b4galt7, barx1, bil, bmp1a, bmp2a, bmp6, bmp7b, bncs, brpf1, bum, ccdc57,
cdh2, cdkl5, chd7, chn, clcn7, clec11a, cmn, col11a2, col1a1a, col1a1b, col1a2, col27a1a, col2a1a, col8a1a, comp, crtap, csf1ra, csf1rb, ctsk, cyp1b1, cyp26b1, dcaf7, disc1, dlx3b, dlx5a,
dml, dstyk, duk, eda, edar, edn1, efemp1, emx2, enpp1, entpd5a, erc1b, ewsr1a, exosc8, exosc9, ext2, extl3, fam20b, fap, fgf3, fgf8a, fgfr3, flc, flt4, fosab, foxc1a,
foxi1, foxl1, fras1, fsta, ftt, furina, gba1, gcm2, gdf5, gim, gja1b, gli1, gli2a, gnav1, gnptab, golgb1, gpc4, gpr137ba, grem2b, gro, h3-3a, hamp, hdac4, hes4, hes6,
hmgcrb, hmx1, hoxb13a, hoxb5a, hoxb6a, hoxc13a, hoxc6a, ift172, ift80, igfbp5a, ikbkb, imoo, irx7, itga5, itga8, jag1b, kai, kcnk5b, kif6, knz, l1camb, lef1, lev, lgmn, lit,
lm1-411, lm1-422, lrif1, lrp5, ltbp1, mafbb, mapk7, mecom, meox1, mitfa, msmo1, ndst1a, ngs, nkx3-2, nr2f5, nucleolin, nup62l, p3h1, panx3, pax9, pel, pes1, pheta2, piezo1, pitx2,
plod2, pold1, polr1c, polr1d, ppp2r3b, prdm16, prdm1a, prkci, ptch2, pthlhb, ptk7a, pum2, rabl3, rfc2, rfc5, ric1, rix, rmrp, rpz, rspo2, rspo3, scpp5, scxa, sec61a1a, shoc2,
shox, slc10a7, slc35b2, slc39a8, slc40a1, smchd1, smoc2, smok, sox9a, sox9b, sp7, sspo, ssuh2rs1, stat3, tats, tbx6, tfap2a, tgfb3, tmem38b, tnnt2a, tonsl, tp73, traf6, trpm7, trrap,
tshba, tshr, ube2ib, unc45a, unc45b, unm_t301394, unm_t30458, unm_tft17, unm_tft72, uxs1, vav2, vps4b, waslb, wdr82, wib, wls, wnt10a, wnt16, wnt5b, wnt9a, wrn, xpr1b, xylt1
